# tripeptide import across plasma membrane

Organism: Rattus norvegicus
Source: Gene Ontology annotations
Aspect: biological process
Evidence codes: IDA direct assay

The directed movement of a tripeptide from outside of a cell, across the plasma membrane and into the cytosol.

Genes annotated directly (1):
- Slc15a2 (solute carrier family 15 member 2): involved in, IDA PMID:34433568

Identifier: GO:0140207
Parent terms: is a tripeptide transmembrane transport; is a oligopeptide import across plasma membrane
